Organism: Homo sapiens
Source: Harmonizome dataset DGIdb Drug Targets 2026
Set type: drug
Association: protein-drug associations by data aggregation and curation
Measurement: association by data aggregation

Genes (15):
RAD51C MLH1 TSC2 BRCA2 TSC1 CYP17A1 ATR APC CHEK2 PTEN ATM AR BRAF PIK3CA TP53

Gene list: ENZALUTAMIDE
Link: https://dgidb.org/results?searchType=drug&searchTerms=ENZALUTAMIDE
